# Nasu-Hakola disease

Organism: Homo sapiens
Source: Orphanet rare diseases and associated genes

Nasu-Hakola disease (NHD), also referred to as polycystic lipomembranous osteodysplasia with sclerosing leukoencephalopathy (PLOSL), is a rare inherited leukodystrophy characterized by progressive presenile dementia associated with recurrent bone fractures due to polycystic osseous lesions of the lower and upper extremities.

Associated genes (2):
- TREM2 (triggering receptor expressed on myeloid cells 2): disease-causing germline mutation(s) (loss of function), PMID:20301376
- TYROBP (transmembrane immune signaling adaptor TYROBP): disease-causing germline mutation(s) (loss of function), PMID:20301376

Identifier: ORPHA:2770
Parent terms: is a Primary bone dysplasia with disorganized development of skeletal components; is a Leukodystrophy; is a Genetic neurodegenerative disease with dementia; is a Neurodegenerative disease with dementia
